Bladder-endothelial Cell Of Lymphatic Vessel
Homo sapiens, Enrichr library Tabula Sapiens

Set type: marker genes of a cell type
Resource: https://tabula-sapiens-portal.ds.czbiohub.org/

Genes (99):
AKAP12, ATP5F1E, B2M, CCL21, CD63, CEBPD, CLDN5, EEF1A1, EIF1, FABP5, FAU, FOS, FTH1, FTL, GADD45B, GNAS, GNG11, H3-3B, HLA-A, HLA-E, IGFBP7, JUN, JUND, KLF4, KLF6,
LYVE1, MT-ATP6, MT-CO1, MT-CO2, MT-CO3, MT-CYB, MT-ND1, MT-ND2, MT-ND3, MT-ND4, MT-ND5, MYL6, NACA, NFKBIA, PTMA, RACK1, RPL11, RPL12, RPL13A, RPL14, RPL15, RPL18, RPL18A, RPL19, RPL21,
RPL28, RPL29, RPL3, RPL30, RPL32, RPL34, RPL35A, RPL36, RPL37, RPL37A, RPL39, RPL41, RPL5, RPL6, RPL7A, RPL8, RPL9, RPLP1, RPS13, RPS14, RPS15, RPS15A, RPS16, RPS18, RPS19,
RPS2, RPS23, RPS24, RPS27, RPS27A, RPS28, RPS3, RPS3A, RPS4X, RPS5, RPS6, RPS7, RPS8, RPS9, S100A10, S100A6, TFF3, TFPI, TIMP1, TMSB10, TMSB4X, TPT1, VIM, ZFP36
